Organism: Candida albicans SC5314
Source: Gene Ontology annotations
Aspect: cellular component
Further genes annotated only to more specific terms: 1692
Evidence codes: IBA biological aspect of ancestor; IDA direct assay; IEA electronic annotation; IGI genetic interaction; ISM sequence model; ISS sequence or structural similarity

Genes annotated directly (62):
- NRM1 (Nrm1p): located in, IDA PMID:22463761
- CAALFM_C701280CA (dihydrofolate synthase): located in, IGI with SGD:S000004719 PMID:20949076 | is active in, IBA
- SHM2 (glycine hydroxymethyltransferase): located in, ISS PMID:10641038
- ECM4 (omega-class glutathione transferase): located in, IDA PMID:20337724 | is active in, IBA
- HOG1 (mitogen-activated protein kinase): located in, IDA PMID:15229284; IDA PMID:15817773 | is active in, IBA
- CAALFM_C111930WA (uncharacterized protein): located in, IDA PMID:40294162
- VPS11 (tethering complex subunit): located in, ISS PMID:12796286
- GIG1 (Gig1p): located in, IDA PMID:20675577 | is active in, IBA
- STP2 (Stp2p): located in, IDA PMID:40846842; ISS PMID:16227594
- SRR1 (Srr1p): located in, IDA PMID:22164221
- SNO1 (putative pyridoxal 5'-phosphate synthase): located in, IDA PMID:16804178
- STP1 (Stp1p): located in, ISS PMID:16227594
- INP54: located in, IDA PMID:38776129
- GOA1 (Goa1p): located in, IDA PMID:19717740
- MES1 (methionine--tRNA ligase): located in, ISS PMID:9714830
- CAP1 (DNA-binding transcription factor): located in, IDA PMID:10844651; IDA PMID:16339080; IDA PMID:37750683
- HST2 (histone deacetylase): located in, IDA PMID:33952658
- PRX1 (thioredoxin peroxidase): located in, IDA PMID:22392610
- CAALFM_C406710WA (uncharacterized protein): located in, IDA PMID:40294162
- DRG1 (GTP-binding protein): located in, IDA PMID:17159222 | is active in, IBA
- INP52: located in, IDA PMID:38776129 | is active in, IBA
- PTC2 (type 2C protein phosphatase): located in, IDA PMID:20641018
- PLC1 (phosphatidylinositol phospholipase C): located in, ISS PMID:16207920
- ALA1 (alanine--tRNA ligase): located in, IGI with SGD:S000005862 PMID:16928688
- CST5 (Cst5p): located in, IDA PMID:21221248; ISM PMID:21249169
- PGK1 (phosphoglycerate kinase): located in, IDA PMID:9043109
- RBF1 (Rbf1p): located in, IDA PMID:9043119
- DHH1 (DExD/H-box ATP-dependent RNA helicase): located in, IDA PMID:40096135
- INP51 (phosphoinositide 5-phosphatase): located in, IDA PMID:38776129 | is active in, IBA
- SNZ1 (pyridoxine biosynthesis protein): located in, IDA PMID:16804178
- SRG1: located in, IDA PMID:35523365
- CAALFM_C307580WA (uncharacterized protein): located in, IDA PMID:40294162
- YDJ1 (type I HSP40 co-chaperone): located in, IDA PMID:29082232
- SIT1 (siderophore transporter): located in, IDA PMID:12060662
- RDI1 (Rdi1p): located in, IDA PMID:17093060; IEA
- CHK1 (Chk1p): located in, ISS PMID:10411270; IEA
- HSP90 (Hsp90 family chaperone): located in, IDA PMID:12661902; IDA PMID:38718854
- CYC1 (cytochrome c isoform 1): located in, IDA PMID:37980562
- CAALFM_C108390CA (uncharacterized protein): located in, IDA PMID:38276029
- MBF1 (Mbf1p): located in, IDA PMID:37744106
- RTG3 (Rtg3p): located in, IDA PMID:37769015
- RCK2 (serine/threonine protein kinase): located in, IDA PMID:20402792 | is active in, IBA
- TDH3 (glyceraldehyde-3-phosphate dehydrogenase (phosphorylating)): located in, IDA PMID:9573088
- ZTA1: located in, IDA PMID:38032185
- GDH2 (glutamate dehydrogenase (NAD(+))): located in, IDA PMID:37917600
- AAF1 (C2H2-type transcription factor AAF1): located in, IGI PMID:9573092
- YAK1 (serine/threonine protein kinase): located in, IDA PMID:38276029 | is active in, IBA
- TSA1B (Tsa1bp): located in, IDA PMID:16102003; IDA PMID:16134099; IEA
- SEF1 (Sef1p): located in, IDA PMID:23133381
- YBP1 (Ybp1p): located in, IDA PMID:23706023 | is active in, IBA
- PFY1 (profilin): located in, IGI with SGD:S000005648 PMID:9234675
- HAP43 (Hap43p): located in, IDA PMID:37227051
- GST1 (Gst1p): located in, IDA PMID:39402632 | is active in, IBA
- UGP1 (UTP glucose-1-phosphate uridylyltransferase): located in, IGI with SGD:S000001518 PMID:20949076 | is active in, IBA
- YRB1 (Ran GTPase-binding protein): located in, ISS PMID:11447597
- GPX3 (Gpx3p): located in, IDA PMID:39432552
- CGR1 (Cgr1p): located in, ISS PMID:11342110 | is active in, IBA
- CRZ1 (DNA-binding transcription factor): located in, IDA PMID:16468987
- TSA1 (thioredoxin peroxidase): located in, IDA PMID:16102003; IDA PMID:16134099; IDA PMID:40294162
- GPX31: located in, IDA PMID:39432552
- WH11 (Wh11p): located in, IDA PMID:8760936
- TSR1 (Tsr1p): located in, IGI with SGD:S000002218 PMID:20949076

Genes annotated directly: located in, IEA (93):
ATG12, AUT7, MLC1, SEC10, CAALFM_C109440WA, CAALFM_C105120WA, BNI1, TIF34, BRN1, SOG2, HET1, YPT31, TPK2, ASC1, DDC1, CAALFM_C208960CA, C5_02110W_A, RVS161, HST6, PRS, CAALFM_C401950WA, PPH21, CAALFM_C101860WA, DBF2, RVS162,
SMC2, CAALFM_C101840CA, CAALFM_C114020WA, CAALFM_CR02390WA, YPK1, CAALFM_C503670CA, CAALFM_C104030WA, CAS5, LHP1, SEC13, YCG1, GRX3, CDC48, CAALFM_C504290CA, ACS2, CAALFM_C601480WA, CAALFM_C101300WA, ARC40, CAALFM_C701190WA, CAALFM_CR01820WA, CAALFM_C306400CA, TRX1, HIS1, CHO1, SEC26,
PRE6, ACO2, RAS1, CAALFM_CR00430CA, CAALFM_C207290WA, CAALFM_C203260WA, CAALFM_C104780CA, RCY1, IQG1, SSO2, RPN13, APN1, CAALFM_C108840WA, CAALFM_C505350WA, CNB1, SDS22, PHO112, CAS4, ARO1, RNA1, PRO1, TAL1, CAALFM_CR02690WA, PRT1, CAALFM_C502660CA,
AMO1, HSP12, GLN4, SIP3, MST1, ATG5, KIN3, SMC4, ACF2, ERG12, YCS4, IPP1, VPS16, ARG5,6, CAALFM_C108680CA, HOS2, CAALFM_C504120CA, RPN11

Genes annotated directly: located in, IEA | is active in, IBA (34):
DOA1, SSK2, YCK22, GLX3, CAALFM_C700250CA, CAALFM_C101530CA, FRS2, MKC1, DNM1, CYR1, CAALFM_C406160WA, CAALFM_C302880WA, CAALFM_C305760WA, HOF1, MSK1, KOG1, HUB1, TUB4, CAALFM_C603960WA, APG7, GTT13, CAALFM_C502820CA, DTD2, CAALFM_C114060WA, DRE2,
TOR1, CAALFM_C703660CA, NAM7, CAALFM_C108490WA, CMP1, MYO1, CDC37, MSF1, APT1

Genes annotated directly: is active in, IBA (570):
UBA2, KIS2, CAALFM_C301850WA, CAALFM_C204410WA, CAALFM_C305140CA, CAALFM_C505140WA, CAALFM_C700490CA, CAALFM_C108770WA, CAALFM_C400460CA, HRD1, CAALFM_C101470WA, CAALFM_CR05440WA, MDH1-3, CAALFM_CR05010WA, UBA1, CAALFM_C104560WA, GLG2, CAALFM_C111050WA, SSZ1, ATS1, CAALFM_C601620WA, SER2, CAALFM_C304790WA, CYS3, CAALFM_C603780CA,
AGE2, MLS1, CAK1, ELP3, TEF4, CAALFM_C204380CA, SMM1, IME2, YNK1, CRM1, CAALFM_C402960WA, CAALFM_C107640CA, RKI1, SIT4, CAALFM_C700330CA, CAALFM_C503370CA, HDA1, CAALFM_C704200CA, TLO9, FPK1, CAALFM_C100470CA, CAALFM_C102240WA, CAALFM_C105990CA, POM1, JAB1,
KRS1, CAALFM_C602190CA, CAALFM_C700060CA, CAALFM_CR04230WA, PRP19, ADH1, CAALFM_C105330CA, ARP5, ESP1, YHB4, CAALFM_C114500CA, KIN28, CAALFM_C405860WA, CAALFM_C300950CA, SNL1, CAALFM_C401090CA, CAALFM_C206770WA, HSL1, CAALFM_C403600CA, CAALFM_C100410CA, PUF3, TUS1, PPZ1, CDC27, GLE1,
MXR1, CDC4, CAALFM_C603380WA, CCJ1, CAALFM_CR03240CA, CAALFM_C302070CA, TOM1, CAALFM_C200230WA, CAALFM_CR08310CA, ADE12, EGD2, CAALFM_C504720CA, VID27, CLA4, DCK2, CPA1, CTA3, GCN2, TIM54, RIM15, AHP1, HEM13, DED81, CAALFM_C106390WA, CAALFM_C404920WA,
NIF3, CAALFM_C304810CA, GTT1, URA5, URA7, HSP104, CAALFM_C105370CA, CAALFM_C306920WA, ROD1, ENV7, CAALFM_CR06680CA, NCE103, CAALFM_C109610WA, CAALFM_CR09500CA, CAALFM_C302270WA, CAALFM_C305860CA, TLO1, CAALFM_C112430WA, CAALFM_C501560CA, CAALFM_C304970CA, VPS3, CAALFM_C206440CA, CAALFM_C203420CA, UBR1, CAALFM_C106320WA,
PSA2, YPD1, CPP1, LRO1, CAALFM_C107510WA, CAALFM_C205520WA, CAALFM_C200390CA, CAALFM_C400420CA, OSM2, PHO13, CPR3, CAALFM_CR09010CA, CAALFM_CR04560CA, CAALFM_C305990CA, CAG1, IMH3, URA4, CAALFM_C603620CA, CAALFM_C300640WA, CAALFM_C406960WA, CMK2, GIM5, ISC1, GRX1, CAALFM_C109810WA,
CAALFM_C101040WA, CAALFM_C101360CA, HSP70, MIH1, HBR1, IFM1, GAL7, GST3, CMK1, CAALFM_C305290CA, CAALFM_C403190WA, ISA1, CAALFM_C402770CA, SAK1, SNF1, CAALFM_C500800CA, LYS9, DOS2, KIS1, HSP78, LRG1, CAALFM_C307920WA, CST20, CAALFM_C704170WA, MTR10,
UBA4, CAALFM_CR08290WA, CAALFM_C108800WA, GBP2, KIP2, PHA2, FUN12, ARO3, PHO85, GRS1, OFD1, HEM3, CAALFM_C504890CA, BEM1, MUQ1, CAALFM_CR08920WA, CLB2, GIS2, CDC19, CAALFM_C603180CA, MDJ1, CAALFM_C504350CA, MYO5, CAALFM_C203550CA, CAALFM_C103400WA,
CAALFM_C102380CA, DUG3, SSA2, AKL1, CYS4, CAALFM_C500760WA, AHP2, ARF3, CAALFM_C502400WA, CAALFM_CR10200WA, THI6, CAALFM_C504900CA, CAALFM_C403730CA, ABP2, CAALFM_C307400WA, FUS1, CAR1, CAALFM_C307380WA, CAALFM_C110420CA, KSP1, SSC1, RIM8, CYP1, CAALFM_C400700CA, PUP3,
CAALFM_CR08590WA, ECM29, CAALFM_C108860CA, MCA1, PPX1, SIW14, VPS1, NAG1, RCN1, HIS4, RSP5, DUN1, ADE4, BPL1, CAALFM_C112140WA, VAM6, CAALFM_C109910CA, DCK1, CAALFM_C103960CA, CAALFM_C303830WA, CDC7, AMN1, CAALFM_C701040CA, SAC6, FGR32,
RUB1, CAALFM_C702170CA, PRE7, CAALFM_C702220CA, CAALFM_C306600CA, CAALFM_C111530CA, RGD3, MDH1, CAALFM_C601920CA, CAALFM_C702780WA, CAALFM_C103830CA, PTK2, HAT2, CAALFM_CR03160WA, CAALFM_C103630WA, CAALFM_C209930WA, CAALFM_C210120WA, GIN4, GTT11, CAALFM_C600500CA, CTA24, PPH3, CAALFM_C104970WA, SGS1, AIF1,
OSM1, CAALFM_C602960WA, CYP5, CAALFM_C504870WA, CAALFM_C111110CA, CKB2, MDH1-1, CAALFM_C106360WA, TRP99, YUH2, LCB4, SRV2, CAALFM_C601340CA, CAALFM_C113030CA, CPR6, CAALFM_C101930WA, CAALFM_C501300CA, SSQ1, CAALFM_C702630WA, CAALFM_C504530WA, SLM2, INO1, CAALFM_C105630CA, GST2, CAALFM_C100820WA,
CAALFM_C702010CA, CDC14, PRS5, CEK2, PBP2, CAALFM_C305640WA, SHA3, PGA12, CCS1, CAM1, UME1, CKB1, CAALFM_C501590WA, PHO15, ARO4, SKY2, CAALFM_C108110WA, CAALFM_C400060WA, CAALFM_C103990WA, GSP1, CAALFM_C501610WA, CAALFM_C502450WA, CAALFM_C105650WA, CAALFM_C208100WA, CAALFM_C600700CA,
PRK1, SER1, BUD6, NAA25, CAALFM_C604080WA, CAALFM_C102030CA, TRP5, CAALFM_C207140WA, CAALFM_C203140CA, IPK2, MYO2, CAALFM_C305300CA, DCP2, CAALFM_C102020WA, CAALFM_C111860WA, SVF1, SSB1, SRB1, GLC7, LAP3, CDC24, MOB1, NMD3, CAALFM_C114170WA, MGM1,
HRR25, CAALFM_C209250WA, GLC3, URK1, CAALFM_C500250CA, CAALFM_C202920WA, CAALFM_CR04300WA, CAALFM_C206430CA, BMH1, CAALFM_C201570WA, ROM2, RIM111, CAALFM_C207920WA, CAALFM_C502220CA, PIN4, CAALFM_C500260WA, RRD1, CAALFM_C702080WA, ASE1, KIP4, ADE8, PAN1, CAALFM_C307690CA, CAALFM_C205270WA, CAALFM_CR05540CA,
SRO77, CAALFM_C402620CA, GSY1, BET4, CAALFM_C501870WA, CAALFM_C401470WA, CAM1-1, ARF1, CAALFM_C208840WA, SAC3, KAR3, CAALFM_C602900CA, CAALFM_C604420WA, CAALFM_C202230CA, TCA17, RAM2, CAALFM_C205910WA, CAALFM_CR10630WA, CAALFM_C114310WA, MIG1, TPD3, GRR1, CAALFM_C400170WA, FGR10, CEK1,
ABZ1, SBP1, CAALFM_C501260WA, YKE2, PRS1, SNF4, CAALFM_C302180CA, YBN5, CAALFM_C108140WA, WRS1, ZPR1, KIN2, CAALFM_C702350CA, CAALFM_CR09100CA, PDR6, CAALFM_C300210CA, MSN5, TUB1, PSP1, CAALFM_C113270WA, CAALFM_C405250WA, CAALFM_C110840CA, ARL1, ARF2, CAALFM_C300790WA,
CUE5, YCK2, KIP3, TRS20, YHB5, KCS1, ARO7, MOB2, CAALFM_C405340WA, CAALFM_C100520WA, YHB1, DDI1, SKP1, CAALFM_C501230CA, PSY4, MPT5, CLB4, FUN31, RAD7, TRM9, PIKA, FBP1, CAALFM_C303570CA, CAALFM_C703500WA, STE4,
CAALFM_C305850WA, BIR1, DOT5, CAALFM_CR07920WA, CDC5, LYS1, RIB4, CAALFM_C401820CA, TRM12, CAALFM_C302920WA, CAALFM_C209650WA, CDC28, CAALFM_CR00820CA, END3, CAALFM_C702960CA, CAALFM_C701320WA, CAALFM_C111770CA, CAALFM_C406840WA, CAALFM_C300730WA, CPD2, CAALFM_C305120CA, CAALFM_C406690CA, RAD53, AFG1, URA2,
SAL6, CAALFM_C700580CA, KAR2, PAL1, CAALFM_C205830CA, CAALFM_C107840WA, AGO1, TTR1, CAALFM_C103870CA, DBP2, SMB1, CAALFM_CR08080WA, RPN5, ADK1, STT4, CLN3, CAALFM_C301570WA, CAALFM_CR07190WA, ATG1, CAALFM_CR05900WA, GTT12, SKY1, CTA2, CAALFM_C106700WA, TUB2,
CPA2, SEN2, CAALFM_C700880CA, CCN1, SPE1, GLN1, CAALFM_C604530CA, YTA6, CAALFM_C505440CA, CEX1, CAALFM_C101910WA, CAALFM_C305550CA, CAALFM_C111150WA, CAALFM_C202520WA, URA6, CAALFM_C203760CA, ZDS1, CAALFM_C112570CA, CAALFM_C113650CA, CAALFM_CR02770CA, CAALFM_C604450WA, CAALFM_C304460WA, CAALFM_C107060CA, RMT2, ECM21,
ADH2, CAALFM_C406430CA, CAT1, CDC15, NPL3, CAALFM_C111900CA, COF1, CAALFM_CR00110WA, CAALFM_C102100WA, ERG20, CAALFM_C307910WA, ARC35, CAALFM_C205510CA, CAALFM_CR03020CA, DAL1, PRR2, CAALFM_CR02060WA, VPS34, CAALFM_C400580WA, CAALFM_C108240CA, IRS4, CAALFM_C704210CA, CAALFM_CR03220CA, CAALFM_C200820WA, MIG2,
ISU1, LHS1, GPA2, CAALFM_CR09570WA, ADE6, PTC1, CAALFM_C111790WA, CAALFM_C601880WA, VPS4, CAALFM_C207530CA, CAALFM_C300530CA, SWE1, CAALFM_C201530CA, URE2, TIF11, MDG1, CAALFM_C307700WA, CAALFM_C205060CA, CSK1, ENP1

GO term: cytoplasm
The contents of a cell excluding the plasma membrane and nucleus, but including other subcellular structures.
Identifier: GO:0005737
Parent terms: is a cellular anatomical structure; part of intracellular anatomical structure
Child terms with annotated genes: protein phosphatase type 1 complex (4); cytoplasmic exosome (RNase complex) (9); phagophore assembly site (20); mitochondrion (618); vacuole (142); endoplasmic reticulum (302); endoplasmic reticulum-Golgi intermediate compartment (13); Golgi apparatus (169); cytosol (455); eukaryotic translation initiation factor 2 complex (4); eukaryotic translation initiation factor 2B complex (5); eukaryotic translation initiation factor 3 complex (9); nascent polypeptide-associated complex (1); cytoplasmic microtubule (8); cell cortex (131); alpha,alpha-trehalose-phosphate synthase complex (UDP-forming) (4); acetolactate synthase complex (2); carbamoyl-phosphate synthase complex (1); protein farnesyltransferase complex (2); Rab-protein geranylgeranyltransferase complex (3); phenylalanine-tRNA ligase complex (2); eukaryotic translation initiation factor 4F complex (3); methionyl glutamyl tRNA synthetase complex (2); translation release factor complex (2); membrane coat (32); SNARE complex (18); PAN complex (2); cytoplasmic vesicle (148); N-terminal protein acetyltransferase complex (7); Atg12-Atg5-Atg16 complex (2); proteasome storage granule (2); pICln-Sm protein complex (4); SMN-Sm protein complex (4); Sid2-Mob1 complex (1); cytoplasmic ribonucleoprotein granule (39); microbody (70); RAVE complex (2); tricarboxylic acid cycle heteromeric enzyme complex (8); perinuclear region of cytoplasm (17); signal recognition particle (7); Ski complex (2); phagophore (2); cytosolic translation preinitiation complex (10); phosphopantothenoylcysteine decarboxylase complex (2); cytoplasmic region (52); iron-sulfur cluster assembly complex (3); Atg1/ULK1 kinase complex (4)
